Organism: Macaca mulatta
Source: Gene Ontology annotations
Aspect: biological process
Evidence codes: IEA electronic annotation

Genes annotated directly (2):
- ELANE (elastase, neutrophil expressed): involved in, IEA
- F2RL1 (F2R like trypsin receptor 1): involved in, IEA

Further genes annotated to more specific terms (11):
APOD, ARG2, C1QTNF3, GSTP1, KLF4, MEFV, MUL1, NR1H4, OAS1, OAS3, SOCS5

GO term: negative regulation of chemokine production
Any process that stops, prevents, or reduces the frequency, rate, or extent of chemokine production.
Identifier: GO:0032682
Synonyms: down regulation of chemokine production; down-regulation of chemokine production; downregulation of chemokine production
Parent terms: is a negative regulation of cytokine production; is a regulation of chemokine production
Regulates: negatively regulates chemokine production
Child terms with annotated genes: negative regulation of chemokine (C-X-C motif) ligand 9 production (1); negative regulation of monocyte chemotactic protein-1 production (5); negative regulation of macrophage inflammatory protein 1 alpha production (2); negative regulation of chemokine (C-C motif) ligand 4 production (1); negative regulation of chemokine (C-C motif) ligand 5 production (3); negative regulation of IP-10 production (2); negative regulation of chemokine (C-X-C motif) ligand 2 production (3)
